# Hip Dislocation

Organism: Rattus norvegicus
Source: Rat Genome Database disease ontology annotations
Evidence codes: ISO sequence orthology

Displacement of the femur bone from its normal position at the HIP JOINT.

Genes annotated directly (22):
- Aspn (asporin): susceptibility, ISO PMID:21329514
- Asxl3 (ASXL transcriptional regulator 3): ISO from ClinVar PMID:25741868
- Champ1 (chromosome alignment maintaining phosphoprotein 1): ISO from ClinVar PMID:23020937
- Chmp1a (charged multivesicular body protein 1A): ISO from ClinVar
- Chst3 (carbohydrate sulfotransferase 3): ISO from ClinVar PMID:25741868
- Clcn3 (Cl-/H+ antiporter 3): ISO from ClinVar PMID:25741868
- Col27a1 (collagen type XXVII alpha 1 chain): ISO from ClinVar
- Col6a1 (collagen type VI alpha 1 chain): ISO from ClinVar PMID:25741868
- Dync1h1 (dynein cytoplasmic 1 heavy chain 1): ISO from ClinVar PMID:25741868
- Ecel1 (endothelin converting enzyme-like 1): ISO from ClinVar PMID:25741868
- Kdm3b (lysine demethylase 3B): ISO from ClinVar PMID:25741868
- Mecp2 (methyl CpG binding protein 2): ISO from ClinVar PMID:11309367
- Mef2c (myocyte enhancer factor 2C): ISO from ClinVar PMID:25741868
- mt-Nd1 (NADH dehydrogenase 1, mitochondrial): ISO from ClinVar PMID:23246842
- Piezo2 (piezo-type mechanosensitive ion channel component 2): ISO from ClinVar PMID:24726473
- Pycr1 (pyrroline-5-carboxylate reductase 1): ISO from ClinVar PMID:19648921
- Slc19a3 (solute carrier family 19 member 3): ISO from ClinVar PMID:25741868
- Snw1 (SNW domain containing 1): ISO from ClinVar PMID:25741868
- Tlk2 (tousled-like kinase 2): ISO from ClinVar PMID:25741868
- Tor1a (torsin family 1, member A): ISO from ClinVar PMID:18827015
- Tpm3 (tropomyosin 3): ISO from ClinVar PMID:25741868
- Zcchc8 (zinc finger CCHC-type containing 8): ISO from ClinVar PMID:25741868

Identifier: DOID:9007078
Synonyms: Hip Dislocations; Hip Displacement; Hip Displacements; Hip Dysplasia
Parent terms: is a Joint Dislocations; is a Hip Injuries
